Hermansky-Pudlak syndrome 2
Rattus norvegicus, Alliance of Genome Resources disease annotations

A Hermansky-Pudlak syndrome that has material basis in homozygous or compound heterozygous mutation in the gene encoding the beta-3A subunit of the AP3 complex (AP3B1) on chromosome 5q14.1.

Identifier: DOID:0060540
Synonyms: Hermansky-Pudlak syndrome with neutropenia; HPS2; Platelet defects and oculocutaneous albinism
Parent terms: is a Hermansky-Pudlak syndrome
Evidence codes: IEA electronic annotation

Associated genes (2):
- Ap3b1 (adaptor related protein complex 3 subunit beta 1): implicated via orthology, IEA based on AP3B1 (Hsa), Ap3b1 (Mmu)
- Ap3d1 (adaptor related protein complex 3 subunit delta 1): implicated via orthology, IEA based on Ap3d1 (Mmu)
